Organism: Homo sapiens
Source: DSigDB
Evidence: approved drug, ChEMBL activity

Targets (4):
- ALDH1A1 (aldehyde dehydrogenase 1 family member A1): Potency 17782.8 nM
- CYP1A2 (cytochrome P450 family 1 subfamily A member 2): AC50 15848.9 nM
- CYP2D6 (cytochrome P450 family 2 subfamily D member 6 (gene/pseudogene)): AC50 15848.9 nM; AC50 3162.28 nM; Potency 3981.1 nM; Potency 15848.9 nM
- DRD1 (dopamine receptor D1): Potency 2238.7 nM

Compound: doxepin
